Organism: Homo sapiens
Source: CellMarker 2.0
Tissue: Blood
Condition: normal

Marker genes (8):
- TCRγδ: experiment (PMID 31471299)
- TRDV2 (T cell receptor delta variable 2): experiment (PMID 32796814, 34899693)
- TRGV9 (T cell receptor gamma variable 9): experiment (PMID 32796814, 34899693)
- KLRB1 (killer cell lectin like receptor B1): experiment (PMID 34899693)
- TCR γ/δ: experiment (PMID 35013369)
- GZMH (granzyme H): experiment (PMID 33674591)
- TRDC (T cell receptor delta constant): experiment (PMID 32796814, 34899693)
- CD3: experiment (PMID 31471299, 35013369)

Cell type: Gamma delta(γδ) T cell, Blood
Cell Ontology: CL:0000798
Papers: Integrin and transcriptomic profiles identify a distinctive synovial CD8+ T cell subpopulation in spondyloarthritis. Annals of the rheumatic diseases 2019 (PMID 31471299) | Adaptive immune responses to SARS-CoV-2 infection in severe versus mild individuals. Signal transduction and targeted therapy 2020 (PMID 32796814) | Deciphering the state of immune silence in fatal COVID-19 patients. Nature communications 2021 (PMID 33674591) | Single-Cell Immunogenomic Approach Identified SARS-CoV-2 Protective Immune Signatures in Asymptomatic Direct Contacts of COVID-19 Cases. Frontiers in immunology 2021 (PMID 34899693) | Specific immune status in Parkinson's disease at different ages of onset. NPJ Parkinson's disease 2022 (PMID 35013369)
